Organism: Homo sapiens
Source: Probes & Drugs

Targets (4):
- MAPT (microtubule associated protein tau): biochemical pActivity 4.85
- KMT2A (lysine methyltransferase 2A): biochemical pActivity 4.9
- RORC (RAR related orphan receptor C): biochemical pActivity 4.9
- MEN1 (menin 1): biochemical pActivity 4.9

Compound: PD232557
